Compounds and their targets, DGIdb
Organism: Homo sapiens

COMPOUND 1B [PMID: 18078750]: CPA1 (inhibitor; GuideToPharmacology); MME (inhibitor; GuideToPharmacology)
US8710232, 7: CPB1 (TTD)
US8710232, 8: CPB1 (TTD)
US8710232, 1: CPB1 (TTD)
COMPOUND 4 [PMID: 19954973]: CPB1 (inhibitor; GuideToPharmacology); CPB2 (inhibitor; GuideToPharmacology)
TAFIA INHIBITOR DS-1040B: CPB2 (TTD)
SAR-104772: CPB2 (TTD)
SAR-126119: CPB2 (TTD)
SQ-24,798: CPB2 (inhibitor; GuideToPharmacology); CPN1 (inhibitor; GuideToPharmacology)
UK-396,082: CPB2 (inhibitor; GuideToPharmacology, TTD)
Polidocanol - BioForm Medical/Chemische Fabrik Kreussler & Co: CPS1 (TTD)
ACOZIBOROLE: CPSF3 (inhibitor; ChEMBL)
Levacecarnine hci: CPT1B (TTD)
CDX-1135: CR1 (TTD)
MIROCOCEPT: CR1 (inhibitor; ChEMBL)
MG-277: CRBN (GuideToPharmacology)
GOLCADOMIDE: CRBN (GuideToPharmacology)
DTAG-13: CRBN (GuideToPharmacology)
MD-222: CRBN (GuideToPharmacology)
NVP-DKY709: CRBN (GuideToPharmacology)
MEZIGDOMIDE: CRBN (GuideToPharmacology)
TL12-186: CRBN (GuideToPharmacology)
AVADOMIDE: CRBN (GuideToPharmacology, TTD)
SJ995973: CRBN (inhibitor; GuideToPharmacology)
DIETHYL-2-PENTADECYLMALONATE: CREBBP (DTC)
DIETHYL-2-TETRADECYLMALONATE: CREBBP (DTC)
DIETHYL-2-TRIDECYLMALONATE: CREBBP (DTC); KAT2B (DTC)
DIETHYL-2-TETRADECYLIDENEMALONATE: CREBBP (DTC); KAT2B (DTC); EP300 (DTC)
DIETHYL-2-UNDECYLIDENEMALONATE: CREBBP (DTC); KAT2B (DTC); EP300 (DTC)
Pyrrolo-pyrrolone derivative 6: CREBBP (TTD)
ISCHEMIN: CREBBP (inhibitor; GuideToPharmacology)
AD-452: CRH (TTD)
IRX-2: CRH (TTD)
TELAVANCIN: CRHR1 (TTD)
GSK586529: CRHR1 (TTD)
561679: CRHR1 (TdgClinicalTrial)
[125I]CRF (OVINE): CRHR1 (agonist; GuideToPharmacology)
[125I]TYR0-CRF (HUMAN, RAT, MOUSE): CRHR1 (agonist; GuideToPharmacology)
UROCORTIN 2: CRHR1 (agonist; GuideToPharmacology); CRHR2 (agonist; GuideToPharmacology, TTD, TdgClinicalTrial)
EMICERFONT: CRHR1 (inhibitor; ChEMBL)
